Organism: Homo sapiens
Source: Harmonizome dataset NURSA Protein Complexes
Set type: protein complex
Association: protein-protein complex associations by identification of protein in complex recovered using IP-MS
Measurement: protein complex by immuno-precipitation followed by mass spectrometry

Genes (102):
- TUBA1C (tubulin alpha 1c)
- ARHGEF6 (Rac/Cdc42 guanine nucleotide exchange factor 6)
- HSPA1B (heat shock protein family A (Hsp70) member 1B)
- KIF5B (kinesin family member 5B)
- TOP2A (DNA topoisomerase II alpha)
- HSPA2 (heat shock protein family A (Hsp70) member 2)
- KCTD9 (potassium channel tetramerization domain containing 9)
- CBR4 (carbonyl reductase 4)
- RIF1 (replication timing regulatory factor 1)
- HSPA4 (heat shock protein family A (Hsp70) member 4)
- ACTG1 (actin gamma 1)
- NCAPH (non-SMC condensin I complex subunit H)
- TUBB2A (tubulin beta 2A class IIa)
- SCAF11 (SR-related CTD associated factor 11)
- EP300 (EP300 lysine acetyltransferase)
- KIAA1958 (KIAA1958)
- MKI67 (marker of proliferation Ki-67)
- ATF7IP (activating transcription factor 7 interacting protein)
- DNMBP (dynamin binding protein)
- HSPA5 (heat shock protein family A (Hsp70) member 5)
- EBNA1BP2 (EBNA1 binding protein 2)
- RGPD8 (RANBP2 like and GRIP domain containing 8)
- RPL10A (ribosomal protein L10a)
- MELTF (melanotransferrin)
- PRKD3 (protein kinase D3)
- EXOSC10 (exosome component 10)
- TUBB4B (tubulin beta 4B class IVb)
- PACSIN2 (protein kinase C and casein kinase substrate in neurons 2)
- KLC4 (kinesin light chain 4)
- TUBB (tubulin beta class I)
- DENND4A (DENN domain containing 4A)
- RUVBL2 (RuvB like AAA ATPase 2)
- TUBA3E (tubulin alpha 3e)
- CMTR1 (cap methyltransferase 1)
- RPL13 (ribosomal protein L13)
- HSPA4L (heat shock protein family A (Hsp70) member 4 like)
- RFC4 (replication factor C subunit 4)
- RPL7 (ribosomal protein L7)
- IFT172 (intraflagellar transport 172)
- FLNA (filamin A)
- HNRNPU (heterogeneous nuclear ribonucleoprotein U)
- NPM1 (nucleophosmin 1)
- UNC5A (unc-5 netrin receptor A)
- HSPA8 (heat shock protein family A (Hsp70) member 8)
- HSF4 (heat shock transcription factor 4)
- CEP290 (centrosomal protein 290)
- SETDB1 (SET domain bifurcated histone lysine methyltransferase 1)
- RPS3 (ribosomal protein S3)
- SP1 (Sp1 transcription factor)
- KIF18A (kinesin family member 18A)
- LYZ (lysozyme)
- RPS8 (ribosomal protein S8)
- RPRD2 (regulation of nuclear pre-mRNA domain containing 2)
- CLU (clusterin)
- RPLP0 (ribosomal protein lateral stalk subunit P0)
- RPL14 (ribosomal protein L14)
- EDC4 (enhancer of mRNA decapping 4)
- HSPH1 (heat shock protein family H (Hsp110) member 1)
- MAT2B (methionine adenosyltransferase 2 non-catalytic beta subunit)
- CREBBP (CREB binding lysine acetyltransferase)
- TRIM27 (tripartite motif containing 27)
- RPS3A (ribosomal protein S3A)
- HSPA6 (heat shock protein family A (Hsp70) member 6)
- FADD (Fas associated via death domain)
- OSBPL3 (oxysterol binding protein like 3)
- LMNA (lamin A/C)
- RPL8 (ribosomal protein L8)
- MAT2A (methionine adenosyltransferase 2A)
- NAT10 (N-acetyltransferase 10)
- FYCO1 (FYVE and coiled-coil domain autophagy adaptor 1)
- NUCLEOLIN (nucleolin multifunctional protein)
- HNRNPM (heterogeneous nuclear ribonucleoprotein M)
- HNRNPR (heterogeneous nuclear ribonucleoprotein R)
- RPS4X (ribosomal protein S4 X-linked)
- PRAMEF8 (PRAME family member 8)
- ACTG2 (actin gamma 2, smooth muscle)
- KCTD20 (potassium channel tetramerization domain containing 20)
- EXTL3 (exostosin like glycosyltransferase 3)
- GIT1 (GIT ArfGAP 1)
- EEF1A2 (eukaryotic translation elongation factor 1 alpha 2)
- DDX21 (DExD-box helicase 21)
- TGIF1 (TGFB induced factor homeobox 1)
- LAS1L (LAS1 like ribosome biogenesis factor)
- SMC2 (structural maintenance of chromosomes 2)
- GBF1 (golgi brefeldin A resistant guanine nucleotide exchange factor 1)
- ARHGEF7 (Rho guanine nucleotide exchange factor 7)
- KDM1A (lysine demethylase 1A)
- RPRD1B (regulation of nuclear pre-mRNA domain containing 1B)
- C21orf91 (chromosome 21 open reading frame 91)
- PBRM1 (polybromo 1)
- RUVBL1 (RuvB like AAA ATPase 1)
- SPHKAP (SPHK1 interactor, AKAP domain containing)
- BARD1 (BRCA1 associated RING domain 1)
- DIS3 (DIS3 exosome endoribonuclease and 3'-5' exoribonuclease)
- CGGBP1 (CGG triplet repeat binding protein 1)
- FLT1 (fms related receptor tyrosine kinase 1)
- HSPB1 (heat shock protein family B (small) member 1)
- DNAJA3 (DnaJ heat shock protein family (Hsp40) member A3)
- DENND1B (DENN domain containing 1B)
- TUBB6 (tubulin beta 6 class V)
- ZFYVE26 (zinc finger FYVE-type containing 26)
- KIF18B (kinesin family member 18B)

Gene list: SC-585 (EP300)
